GO term: negative regulation of heart rate involved in baroreceptor response to increased systemic arterial blood pressure
Species: Rattus norvegicus
Database: Gene Ontology annotations
Description: Any process that stops, prevents, or reduces the frequency, rate or extent of heart contraction as a result of the baroreceptor response to increased blood pressure.
Identifier: GO:0001985
Synonyms: down regulation of heart contraction rate in baroreceptor response to increased blood pressure; down-regulation of heart contraction rate in baroreceptor response to increased blood pressure; downregulation of heart contraction rate in baroreceptor response to increased blood pressure; negative control of heart contraction rate in baroreceptor response to increased blood pressure; negative regulation of heart contraction rate in baroreceptor response to increased blood pressure
Parent terms: is a negative regulation of heart rate; part of baroreceptor response to increased systemic arterial blood pressure
Aspect: biological process
Evidence codes: ISO sequence orthology

Genes annotated directly (1):
- Adra1a (adrenoceptor alpha 1A): acts upstream of or within, ISO
